aflatoxins-related hepatocellular carcinoma
Mus musculus, Alliance of Genome Resources disease annotations

A hepatocellular carcinoma that develops following exposure to aflatoxin.

Identifier: DOID:5022
Parent terms: is a hepatocellular carcinoma
Evidence codes: IEA electronic annotation

Associated genes (2):
- Ggt1 (gamma-glutamyltransferase 1): marker via orthology, IEA based on Ggt1 (Rno)
- Ephx1 (epoxide hydrolase 1, microsomal): marker via orthology, IEA based on Ephx1 (Rno)
